Organism: Xenopus tropicalis
Source: Alliance of Genome Resources disease annotations
Evidence codes: IEA electronic annotation

Associated genes (1):
- six1 (SIX homeobox 1): implicated via orthology, IEA based on SIX1 (Hsa)

Disease: branchiootic syndrome 3
A branchiootic syndrome that has material basis in heterozygous mutation in the SIX1 gene on chromosome 14q23.
Identifier: DOID:0061210
Synonyms: BOS3; BO Syndrome 3
Parent terms: is a autosomal dominant disease; is a branchiootic syndrome
